labral segment
Drosophila melanogaster, FlyBase phenotype annotations (phenotypic class, or the anatomical structure affected)

Anteriormost procephalic segment, anterior to the ocular segment. In the adult it bears the clypeo-labrum.

Identifier: FBbt:00000008
Parent terms: is a procephalic segment
Child terms with annotated genes: embryonic labral segment (9); larval labral segment (5); median tooth (8)

Genes whose perturbation gives this phenotype (7):
- bcd (bicoid): bcd<+t8> PMID:9118810
- dco (discs overgrown): dco<18> PMID:2016052
- EcR (Ecdysone receptor): EcR<318> PMID:9310327
- fs(1)MY18 (female sterile (1) MY18): fs(1)MY18<1>
- Raf (Raf oncogene): Raf<11> (maternal effect) PMID:2516795; Raf<7> (maternal effect) PMID:2516795; Raf<C2Z2> (maternal effect) PMID:2516795
- stmA (stambha A): stmA<7> PMID:8150294; stmA<12> PMID:8150294
- tor (torso): tor<4> PMID:2210039

Further genes annotated to more specific terms (15):
- stau (staufen)
- nej (nejire)
- sls (sallimus)
- eya (eyes absent)
- cv-c (crossveinless c)
- spen (split ends)
- mam (mastermind)
- hkb (huckebein)
- croc (crocodile)
- exd (extradenticle)
- trk (trunk)
- N (Notch)
- kkv (krotzkopf verkehrt)
- cnc (cap-n-collar)
- exu (exuperantia)
